Transcription factor: NKX6-3 (NK6 homeobox 3)
Species: Homo sapiens
Database: ChEA3 tissue library, brain
Content: genes co-expressed with the factor in samples of this tissue

Co-expressed genes (300):
SOX14, ONECUT3, L1CAM, MVD, VSX2, ONECUT2, PRRT2, IGLON5, FAM131B, CELSR3, AC255093.1, SV2A, LSS, ACAP3, FAR2P1, ENO2, KCNC3, ETV3L, GGT7, KLC2, GDI1, MAST1, SREBF2, NRXN2, CELF3,
RBFOX1, SAMD14, MCF2L, MAPT, INA, CIC, CYP2D8P, TMEM63C, CLSTN3, STX16-NPEPL1, XKR7, NISCH, MTCL2, PDIA2, LHX3, DNAJB2, LENG8, ABCA3, RGS11, ATP1A3, SYT4, PPP2R5B, NRN1, APBA2, MATCAP1,
RUSC2, TLCD3B, PKD1, SCAMP5, DAB2IP, ANK1, OBSCN, MAPKBP1, EVL, SRCIN1, PPFIA4, DLG4, GABRD, CARMIL3, NLGN2, PPFIA3, STMN2, GRIN2C, FASN, PCBP4, CHGB, NKX6-1, BRSK1, ADAM11, KIFC2,
DUSP8, TUBB4A, STXBP1, HS3ST4, ABLIM3, SEPTIN3, RIMS3, SLC8A2, KCNC1, TMEM151B, MADD, KIF1A, SLC5A7, HID1, KCNK9, RALGDS, SEZ6L2, IQSEC3, SHC2, CADM3, GRM4, H1-0, PRR35, CBLN3, TNXB,
ADGRL1, ATN1, AC138969.4, PDZD4, LHFPL4, CNTNAP1, APLP1, SHANK1, CACNA2D2, MAPK8IP3, CAMKK2, MC1R, TRAV16, MINK1, HDAC10, SFXN3, NYAP1, TLE5, KLC1, GABRA6, GNB1, APBB1, NACAD, KCTD2, EEF1A2,
ABHD17AP1, NFASC, NDRG4, GRIPAP1, SLC22A31, GPR45, GRIK5, MAPRE3, CSDC2, CTIF, RP5-1187M17.10, AVPR2, SPTAN1, LCN8, LA16C-349E11.1, CRTC1, MAPK8IP2, ATP6V1G2, SBF1, ACTL6B, STX1B, NXPH3, GOLGA7B, HRH3, SCRT1,
GPR162, TLE2, RUSC1, DYNLL2, TRIM3, PLK5, SPTBN2, AJM1, JPH4, UPK3A, KNDC1, SHISA8, MGAT3, GNAS, MDGA1, ABLIM1, SPOCK2, CETP, NMNAT2, STMN4, CLIP3, CAMSAP3, DTX1, CDH22, SHISA6,
TUBGCP6, SYNGR1, EPB41L1, ALDOC, FAR2P2, CPLX2, GABBR1, CRHR1, GRK2, ARHGAP33, NCAM1, TMCC2, CACNG7, GNAO1, FAM219A, NPTX1, KIF21B, CLDN9, PIP5K1C, KIF5C, TMEM132E, PLCH2, AP1G2, KIF3C, SLC12A5,
DCTN1, RAB3A, HDAC5, RPS6KL1, KCNQ2, CKMT1B, ABTB1, LHX4, CAMTA2, CHRD, SNAP91, FKBP8, LMTK3, TNPO2, VSTM2B, DNM1, SEMA3G, BIN1, CBX7, TRMT9B, WBP2, PSD2, HIP1R, NEFL, TMEM59L,
ASIC3, GPSM1, FUT7, BRSK2, GNG13, TTBK1, ATP6AP1, CAMK2B, CRTAC1, NPIPA1, PLEKHG5, DOC2B, SNRNP70, PRRC2A, PCDHGC4, CEP170B, CLSTN1, HECTD4, IGSF8, ENTPD6, HR, IDUA, SPTB, INPP5J, CHN2,
NEFM, TAOK2, SRRM4, MAP1LC3A, SCN1B, WSCD2, AP002530.2, HPCAL1, PHYHIP, SEPTIN5, TOM1L2, SLC22A17, JMJD7-PLA2G4B, DAO, PRR36, ARHGEF10L, FAIM2, MAN2A2, CASKIN1, DIRAS1, NEURL4, ATP6V0A1, OGDHL, MAP3K10, UBE2QL1,
WNK2, SPOCK1, PIP4K2B, B4GALNT1, PVALB, FBXO44, SUN2, FAT2, HK1, EVI5L, KCNK1, ACTR1B, TELO2, TMEM178A, MT-ND5, CLIP2, ASIC1, SYT2, ARHGEF25, AGAP3, GALNT9, LMAN1L, TSPAN9, ANAPC2, CRMP1
